Organism: Homo sapiens
Source: DSigDB
Evidence: kinase inhibitor profiling, GSK panel

Targets (12):
- AURKC (aurora kinase C): 2.71% of control activity at 1uM
- CSF1R (colony stimulating factor 1 receptor): 9.14% of control activity at 1uM
- DYRK1B (dual specificity tyrosine phosphorylation regulated kinase 1B): 10.01% of control activity at 1uM
- HIPK4 (homeodomain interacting protein kinase 4): 12.7% of control activity at 1uM
- CLK2 (CDC like kinase 2): 6.11% of control activity at 0.1uM; 1.79% of control activity at 1uM
- AURKA (aurora kinase A): 13.6% of control activity at 1uM
- PTK2B (protein tyrosine kinase 2 beta): 13.38% of control activity at 1uM
- KIT (KIT proto-oncogene, receptor tyrosine kinase): 10.5% of control activity at 0.1uM; 0.65% of control activity at 1uM; 4.74% of control activity at 1uM
- HIPK1 (homeodomain interacting protein kinase 1): 11.14% of control activity at 0.1uM; 7.41% of control activity at 1uM
- CDK3 (cyclin dependent kinase 3): 8.61% of control activity at 1uM
- CDK2 (cyclin dependent kinase 2): -5.02% of control activity at 1uM
- DYRK1A (dual specificity tyrosine phosphorylation regulated kinase 1A): 11.67% of control activity at 1uM

Compound: GW810576X
